Organism: Homo sapiens
Source: ChEA3 tissue library, muscle
Content: genes co-expressed with the factor in samples of this tissue

Co-expressed genes (300):
ITM2A, PAFAH2, PLP1, EBF2, ENPP6, AGTR2, CHODL, CD34, C1QTNF3, KERA, TNMD, PRR32, CAPN6, COL6A6, ASPN, NRK, PRND, KCNMB2, EMILIN3, DCAF12L2, TPPP3, FNDC1, CNTNAP4, PECAM1, CCN3,
PCDH12, OGN, IGSF1, FGF4, TCF4, PLAGL1, RTL1, CALCRL, CD93, CALCR, MYO16, SOSTDC1, AGTR1, SCUBE2, HBG1, ARHGAP36, PEG10, AC240274.1, KRT39, NNAT, NCOA1, CDH5, APLNR, ARHGEF7, NFIB,
DIPK1C, SEPTIN4, ADAM22, OTOF, MYL5, IL17B, GCG, GYPA, TTYH2, SRGAP3, SHISA6, PEG3, UBAP2, ERBB3, ANGPTL1, SPP1, HEMGN, ATP1B4, ALAS2, TSPYL5, LRTM1, KRT40, LYVE1, PHOSPHO1, SPARCL1,
GATM, HPGDS, C1QTNF2, GYPB, INS-IGF2, ADCYAP1R1, TACR3, HBE1, HOXD8, TENM1, MS4A4A, HSPA12B, LSM3P3, DCHS2, TMEM26, CSF1R, PPP1R16B, KIF24, TM4SF18, ARK2C, ARMCX4, AC104389.1, SPRY1, DBX1, TCEAL7,
IGDCC4, TRO, NOTCH4, ZIC4, P2RY12, EDA, RASIP1, DBP, SNRK, DLL4, TIE1, KCNE5, MAB21L1, FAM180B, CIDEB, ZBED8, SLC15A2, AHSP, DRD5P1, HOXA10-HOXA9, RNF144A, SFTPA1, KLHDC10, TSHZ2, EFCAB14,
CLCN5, EMCN, KREMEN1, HBZ, ZNF135, C2CD4B, EML6, NPM1P14, MEOX1, MPO, PAX7, ABCB5, HIF3A, AC003002.4, SCN3B, PMS2P7, RP1-169K13.3, HBG2, CTD-2554C21.1, SPAG6, WDR44, UGT3A1, SEMA6A, VWA5A, SLC7A10,
NEURL1B, ATP9A, LPAR6, RFESD, AD000671.6, MYH8, PLCE1, BCL6B, EMX2, MFSD8, ERG, CPA5, H2BC6, RNASE1, MYH3, NCF1B, EBF3, FGD5, PMS2P2, TRIM13, CTD-3105H18.16, ROBO4, FOXD4L1, MEF2C, PLVAP,
KMT5B, CEP83, PCDHB4, DCAF12L1, EBF1, ANK2, AL358852.1, SQSTM1P1, C19orf44, CCDC134, ZNF300P1, SMAD1, IL20RA, CASQ2, KLHL35, GMFG, RBM14-RBM4, SHE, P2RY13, SCARA5, FZD4, ZNF566, MMRN2, GPC4, TRIM45,
ZNF385D, HES7, FHDC1, RP5-874C20.8, ZNF628, PPP4R3B, SCN7A, CD163L1, SAGE2P, CETP, PREX2, TRAF6, HSPB2-C11orf52, MAGEL2, RP5-875O13.7, SEPTIN7P9, AC008686.1, SASH1, TNXB, DMRT2, FAM110B, CLK1, SOX7, COL24A1, NRROS,
RETN, LRIG1, SETP5, TLN2, CYBB, ZNF662, ARHGAP11B, VPS8, MRC1, TTC33, RP11-54D18.2, ITGA9, SYCP3, HES1, GAS7, RP11-701H24.9, H2BC7, ANKRD65, LNP1, MTERF2, TRGV10, DNAJC17, UCMA, BOC, ESAM,
PROKR1, MCAM, GSTA9P, PSEN2, DCX, MSGN1, AVPR1A, DEFA4, RP1-261G23.4, RP11-511I11.1, CTD-2213F21.1, AC006427.2, H2BP2, SRL, THBS4, RP11-589N15.1, TMCC1P1, CAV3, PROM1, COL21A1, LONRF2P2, VSIG8, RP11-347H15.2, KLHL41, TUBA5P,
OR7E148P, PCMTD1P7, PCDH1, SCAPER, REM1, CARD8, MARK3P3, RP11-342F17.2, RP5-1132H15.3, GAS2, ZFHX4, COL5A3, TGFB3, GAB3, PRSS57, EXOC5P1, DIPK2B, OTUD4, AC003002.6, DNAJB5P1, MYOM3, H4C9, VWF, BLCAP, CASD1

Transcription factor: MEOX2 (mesenchyme homeobox 2)
